Organism: Xenopus laevis
Source: Alliance of Genome Resources disease annotations
Evidence codes: IEA electronic annotation

Associated genes (2):
- rapsn.L (receptor associated protein of the synapse L homeolog): implicated via orthology, IEA based on RAPSN (Hsa)
- rapsn.S (receptor associated protein of the synapse S homeolog): implicated via orthology, IEA based on RAPSN (Hsa)

Disease: fetal akinesia deformation sequence syndrome 2
A fetal akinesia deformation sequence that has material basis in homozygous or compound heterozygous mutation in the RAPSN gene on chromosome 11p11.2.
Identifier: DOID:0111378
Synonyms: FADS2; fetal akinesia deformation sequence 2
Parent terms: is a autosomal recessive disease; is a fetal akinesia deformation sequence syndrome
